Organism: Drosophila melanogaster
Source: FlyEnrichr library GO Biological Process 2018
Set type: genes annotated to a Gene Ontology biological process

Genes (25):
Blm Cdk7 CG16903 CG30291 CG6345 CG9286 Cks30A Cks85A CycA CycB CycB3 CycC CycD CycE CycG CycH CycJ CycK CycT CycY dap kay koko Mat1 Wee1

Set: regulation of cyclin-dependent protein serine/threonine kinase activity (GO:0000079)
